Chromosome 16q trisomy
Homo sapiens, Enrichr library Rare Diseases AutoRIF Gene Lists

Set type: genes associated with a disease
Resource: https://amp.pharm.mssm.edu/geneshot/

Genes (43):
ALDH1A1 ANKRD11 APRT ARSA BBS2 CBLN1 CCND1 CD34 CDH1 CHAT CHL1 CNTN4 CNTN6 COMT CTCF CTRB1 CTRB2 ETV6 EWSR1 FANCA FLI1 FOXC2 FOXF1 FTO GFAP
IGF2 INA JAK2 KIF14 MOS MYC MYEOV NEK2 PTER RPGRIP1L RUNX1 SLC6A2 SPG7 SRI STS TP53 WT1 ZNF423
